# DAPK1-calmodulin complex (GO:1990722)

Organism: Homo sapiens
Source: miEAA, GO Annotations indirect mature

microRNAs (20):
hsa-miR-103a-3p, hsa-miR-107, hsa-miR-124-3p, hsa-miR-1277-5p, hsa-miR-130a-3p, hsa-miR-130b-3p, hsa-miR-190a-3p, hsa-miR-214-3p, hsa-miR-218-5p, hsa-miR-301a-3p, hsa-miR-301b-3p, hsa-miR-34a-5p, hsa-miR-3666, hsa-miR-376c-3p, hsa-miR-4295, hsa-miR-448, hsa-miR-454-3p, hsa-miR-4671-3p, hsa-miR-5011-5p, hsa-miR-5580-3p
